Organism: Aspergillus nidulans FGSC A4
Source: Gene Ontology annotations
Aspect: molecular function
Evidence codes: IBA biological aspect of ancestor; IEA electronic annotation; IMP mutant phenotype

Genes annotated directly (2):
- ANIA_05493 (protein cntA): enables, IMP PMID:19460095; IBA; IEA
- ANIA_02053: enables, IEA

Further genes annotated to more specific terms (1):
- ANIA_05236 (DUF914 domain membrane protein)

GO term: nucleoside transmembrane transporter activity
Enables the transfer of a nucleoside, a nucleobase linked to either beta-D-ribofuranose (ribonucleoside) or 2-deoxy-beta-D-ribofuranose, (a deoxyribonucleotide) from one side of a membrane to the other.
Identifier: GO:0005337
Parent terms: is a nucleobase-containing compound transmembrane transporter activity; is a carbohydrate derivative transmembrane transporter activity
Child terms with annotated genes: nicotinamide riboside transmembrane transporter activity (1); queuosine transmembrane transporter activity (1)
